Compound: iopamidol
Species: Homo sapiens
Database: DSigDB
Evidence: approved drug, PubChem bioassay activity

Targets (2):
- NR3C1 (nuclear receptor subfamily 3 group C member 1): Potency 6.4418 uM; Ratio Potency (uM) 7.22784 uM
- AR (androgen receptor): Potency 10.1235 uM
